# HDAC6 (histone deacetylase 6) (part 3 of 3)

Organism: Homo sapiens
Source: GTRD 20.06
Method: at least one ChIP-seq meta-cluster of the factor in the promoter, -1000 to +100 bp from the transcription start site

Bound genes, continued:
PAIP1, PAK1, PAK1IP1, PAK2, PAK4, PALB2, PALD1, PALLD, PALM, PALM2, PALM2AKAP2, PALS1, PAN3, PANK1, PANK1-AS1, PANK4, PAOX, PAPSS1, PARK7, PARL, PARN, PARP1, PARP10, PARP12, PARP2,
PARP3, PARP9, PATL2, PATZ1, PAWR, PAX2, PAX5, PAX6, PAXBP1, PAXIP1, PBDC1, PBLD, PBX3, PCBD1, PCBP1, PCBP1-AS1, PCDH15, PCDH20, PCDHGB8P, PCF11, PCGF1, PCGF2, PCK2, PCLAF, PCM1,
PCNA, PCNT, PCNX2, PCOLCE2, PCSK1N, PCTP, PCYOX1, PCYT1A, PDCD10, PDCD2, PDCD6, PDCD6IP, PDE1A, PDE2A, PDE2A-AS1, PDE3B, PDE4A, PDE4C, PDE4DIPP6, PDE7A, PDE8A, PDE8B, PDE9A, PDGFA, PDGFD,
PDHX, PDIA4, PDIA5, PDLIM1, PDLIM2, PDLIM7, PDSS1, PDXDC1, PDXK, PDXP, PDXP-DT, PDZK1, PEAK1, PEBP4-AS1, PEDS1, PEDS1-UBE2V1, PELP1, PELP1-DT, PEMT, PER1, PERP, PES1, PEX10, PEX13, PEX14,
PEX26, PEX3, PEX6, PFAS, PFKM, PFKP, PFN2, PFN4, PGAP2, PGAP3, PGBD1, PGBD2, PGBD4, PGD, PGLS, PGLS-DT, PGM2, PGM3, PHACTR2, PHACTR4, PHAF1, PHB1, PHB2, PHC2, PHF1,
PHF19, PHF20L1, PHF3, PHF7, PHF8, PHIP, PHKG1, PHKG2, PHLDA3, PHLDB2, PHOX2A, PHYH, PI4KA, PI4KB, PIAS1, PIAS2, PIAS4, PIDD1, PIEZO2, PIGB, PIGBOS1, PIGG, PIGO, PIGO-AS1, PIGQ,
PIGT, PIGV, PIGX, PIH1D1, PIK3C3, PIK3CD, PIK3CG, PIK3R1, PIK3R3, PILRB, PIM1, PIN4, PINX1, PIP4K2C, PIP4P2, PISD, PITHD1, PITPNA-AS1, PITPNM1, PJVK, PKD2, PKD2L2, PKDCC, PKIG, PKM,
PKP4, PLA2G4E-AS1, PLAG1, PLAGL1, PLAGL2, PLD1, PLD5, PLEK, PLEK2, PLEKHA1, PLEKHA4, PLEKHF2, PLEKHG2, PLEKHG4, PLEKHG5, PLEKHH1, PLEKHJ1, PLEKHM1P1, PLEKHO2, PLGRKT, PLK2, PLK3, PLLP, PLOD1, PLPBP,
PLPP2, PLPP5, PLS1, PLSCR1, PLSCR4, PLXDC1, PLXNA4, PLXNC1, PMEPA1, PMF1, PMF1-BGLAP, PMP22, PMPCB, PMS2, PMS2P3, PMS2P4, PNISR, PNKP, PNMA1, PNMA8A, PNMT, PNO1, PNOC, PNP, PNPLA1,
PNPLA8, PNPT1, PNRC1, PNRC1-DT, PNRC2, POC1B-GALNT4, PODXL, POFUT1, POFUT4, POGK, POGZ, POLB, POLD1, POLD2, POLD3, POLD4, POLDIP3, POLE2, POLE4, POLG, POLG-DT, POLG2, POLH, POLK, POLR1A,
POLR1B, POLR1C, POLR1E, POLR1F, POLR1H, POLR1HASP, POLR2C, POLR2D, POLR2J, POLR2J3-UPK3BL2, POLR2K, POLR2M, POLR3B, POLR3C, POLR3D, POLR3E, POLR3F, POLR3G, POLR3GL, POMK, POMP, POMT2, POMZP3, PON2, POP1,
POP4, POP5, POR, POT1, POU2AF1, POU2F1, POU2F2, POU4F1, POU6F2, PPA1, PPA2, PPAT, PPCS, PPEF1, PPFIA1, PPFIA3, PPFIA4, PPFIBP1, PPFIBP2, PPHLN1, PPIA, PPIAP83, PPIB, PPIC, PPID,
PPIE, PPIF, PPIG, PPIH, PPIL2, PPM1F, PPM1H, PPM1N, PPOX, PPP1CC, PPP1R10, PPP1R11, PPP1R12A, PPP1R14C, PPP1R15A, PPP1R15B, PPP1R2, PPP1R21, PPP1R27, PPP1R35-AS1, PPP1R36, PPP1R37, PPP1R3C, PPP1R3E, PPP1R8,
PPP2CA, PPP2CB, PPP2R1B, PPP2R2A, PPP2R2C, PPP2R5C, PPP2R5D, PPP3CA, PPP3CB, PPP3CB-AS1, PPP3CC, PPP4R1, PPP4R2, PPP4R3A, PPP5C, PPP6C, PPP6R1, PPP6R3, PPT1, PPT2, PPT2-EGFL8, PPWD1, PRAME, PRAME-AS, PRAMENP,
PRC1, PRC1-AS1, PRCC, PRDX1, PRDX2, PRDX5, PRDX6-AS1, PRELID3A, PRELID3BP5, PRH1, PRH1-PRR4, PRIM1, PRIMPOL, PRKAB1-AS1, PRKACB, PRKAG1, PRKAG2, PRKAR1A, PRKAR2A-AS1, PRKCH, PRKCI, PRKCQ, PRKCQ-AS1, PRKCSH, PRKCZ,
PRKRA, PRKRIP1, PRMT1, PRMT2IP, PRMT3, PRMT5, PRMT5-DT, PRMT7, PRMT9, PROS1, PROSER1, PROSER2, PROSER2-AS1, PROSER3, PRP4K, PRPF18, PRPF19, PRPF3, PRPF31, PRPF38B, PRPF4, PRPF40A, PRPF40B, PRPF6, PRPF8,
PRPSAP1, PRR13, PRR4, PRR5, PRR5-ARHGAP8, PRR7, PRRC1, PRRC2C, PRRG2, PRRT1, PRRT3, PRRT4, PRSS8, PRXL2A, PSAP, PSD4, PSMA1, PSMA2, PSMA3-AS1, PSMA4, PSMA5, PSMA6, PSMA7, PSMA8, PSMB1,
PSMB10, PSMB3, PSMB8, PSMB8-AS1, PSMB9, PSMC2, PSMC3, PSMC4, PSMD1, PSMD12, PSMD3, PSMD5, PSMD8, PSMD9, PSME3, PSMF1, PSMG1, PSMG2, PSPC1, PSRC1, PTBP1, PTCD1, PTCD2, PTCD3, PTCH1,
PTDSS1, PTGDS, PTGER2, PTGES2, PTGES2-DT, PTGES3, PTH1R, PTH2R, PTK2, PTMA, PTOV1, PTP4A1, PTP4A2, PTPA, PTPMT1, PTPN1, PTPN11, PTPN12, PTPN18, PTPN2, PTPN23-DT, PTPN4, PTPN5, PTPRA, PTPRF,
PTPRG, PTPRM, PTPRU, PTRHD1, PUF60, PUM1, PURB, PUS10, PUS7, PVRIG, PVT1, PWP1, PXN-AS1, PYCARD, PYCR3, PYGO2, QPCTL, QTMAN-AS1, QTRT1, QTRT2, R3HCC1L, RAB11A, RAB11FIP1, RAB11FIP4, RAB12,
RAB1B, RAB26, RAB27A, RAB2B, RAB30, RAB30-DT, RAB33B, RAB37, RAB38, RAB3D, RAB3IL1, RAB40C, RABEPK, RABGAP1L, RABGEF1, RABGGTB, RABIF, RABL2A, RABL2B, RACGAP1, RACK1P1, RAD1, RAD17, RAD23A, RAD51,
RAD51-AS1, RAD51AP1, RAD51B, RAD51C, RAD51D, RAD54B, RAD54L, RAD9A, RADIL, RAET1E-AS1, RAF1, RALGDS, RALY, RAMAC, RAN, RANBP1, RANBP2, RAP1B, RAP2B, RAP2C, RAPGEF1, RAPGEF5, RAPGEF6, RARS1, RASA1,
RASA2-IT1, RASAL1, RASGRP1, RASSF5, RB1CC1, RBAK, RBAK-RBAKDN, RBBP4, RBBP5, RBBP6, RBBP8, RBFA, RBFOX1, RBFOX3, RBKS, RBM12, RBM12B, RBM12B-DT, RBM14, RBM14-RBM4, RBM15, RBM19, RBM20, RBM22, RBM23,
RBM25, RBM28, RBM3, RBM33, RBM33-DT, RBM34, RBM39, RBM4, RBM42, RBM43, RBM45, RBM4B, RBM5, RBM7, RBM8A, RBMS1, RBMX, RBP1, RBPJL, RBX1, RC3H1-DT, RC3H2, RCAN1, RCC1, RCC1L,
RCC2, RCE1, RCN1, RCN3, RCOR1, RCOR3, RECQL5, REEP1, REEP5, RELA, RELL1, RELN, RELT, REPIN1, RERE, REST, RETSAT, REV3L, REXO1, REXO4, REXO5, RFC1, RFC4, RFK, RFT1,
RFTN1, RFWD3, RFX1, RFX2, RFXANK, RGL1, RGL2, RGS1, RGS10, RGS11, RGS12, RGS2, RGS3, RGS4, RGS5, RGS9, RHAG, RHBDF1, RHBDL1, RHCE, RHEB, RHEBL1, RHOF, RHOH, RHPN2,
RIC8A, RICTOR, RIDA, RILPL2, RIMKLA, RIMOC1, RIN3, RINT1, RIOK1, RIPK1, RIPOR2, RIPPLY2, RIT1, RLF, RLIG1, RMC1, RMDN2, RMND1, RMND5B, RMP24, RMRP, RN7SL1, RN7SL30P, RN7SL333P, RN7SL337P,
RN7SL473P, RN7SL521P, RN7SL525P, RN7SL594P, RN7SL678P, RN7SL688P, RN7SL832P, RNA5SP146, RNA5SP176, RNA5SP344, RNA5SP60, RNA5SP89, RNASE11, RNASE4, RNASEH1, RNASEH1-DT, RNASEH2C, RNASET2, RND1, RNF10, RNF111, RNF115, RNF123, RNF126, RNF139,
RNF139-DT, RNF14, RNF141, RNF157-AS1, RNF167, RNF170, RNF181, RNF19A, RNF19B, RNF207, RNF215, RNF216, RNF220, RNF225, RNF32, RNF34, RNF38, RNF4, RNF5, RNF6, RNF7, RNFT1, RNFT1-DT, RNFT2, RNGTT,
RNH1, RNPC3P1, RNPEP, RNPS1, RNU1-75P, RNU11, RNU12, RNU2-17P, RNU2-37P, RNU2-63P, RNU4-1, RNU4-2, RNU4ATAC, RNU5A-1, RNU5B-1, RNU5E-1, RNU5E-6P, RNU6-160P, RNU6-169P, RNU6-206P, RNU6-565P, RNU6-644P, RNU6-885P, RNU6ATAC20P, RNU7-27P,
RNVU1-14, RNVU1-15, RNVU1-21, RNVU1-23, RNVU1-26, RNVU1-28, RNVU1-2A, RNVU1-3, RNVU1-4, RNVU1-6, RNY1, RNY3, RNY4P37, ROCK2, ROMO1, RPAIN, RPAP1, RPAP2, RPAP3, RPF2, RPGRIP1, RPL10, RPL10A, RPL11, RPL12,
RPL13, RPL13A, RPL17, RPL17-C18orf32, RPL18A, RPL19, RPL21, RPL22, RPL23, RPL23A, RPL23AP1, RPL23AP7, RPL23AP82, RPL24, RPL26, RPL26L1, RPL26L1-AS1, RPL27, RPL27A, RPL28, RPL29, RPL3, RPL31, RPL31P24, RPL32,
RPL34-DT, RPL34P22, RPL35, RPL35A, RPL36, RPL36A, RPL36A-HNRNPH2, RPL36P6, RPL37, RPL37A, RPL37A-DT, RPL38, RPL39, RPL39L, RPL3P2, RPL41, RPL5, RPL6, RPL6P19, RPL7, RPL7A, RPL7L1, RPL8, RPL9, RPL9P24,
RPLP0, RPLP1, RPLP1P3, RPLP2, RPP21, RPP25L, RPP38, RPP38-DT, RPPH1, RPRD1A, RPRD2, RPS10, RPS10-NUDT3, RPS11, RPS12, RPS12P12, RPS13, RPS13P3, RPS14, RPS15, RPS15A, RPS16, RPS17, RPS18, RPS19BP1,
RPS2, RPS20, RPS23, RPS24, RPS25, RPS26, RPS27, RPS27A, RPS27L, RPS28, RPS29, RPS3, RPS3A, RPS4X, RPS4XP21, RPS5, RPS6, RPS6KA1, RPS6KA2, RPS6KA4, RPS6KB1, RPS7, RPS8, RPS9, RPSA,
RPSAP31, RPTOR, RPUSD3, RRAGA, RRAGC, RRAGC-DT, RRAGD, RRAS, RRBP1, RRM1, RRM2, RRM2B, RRN3, RRN3P1, RRP1, RRP1B, RRP7A, RRP7BP, RRP9, RRS1-DT, RSAD1, RSAD2, RSBN1, RSF1, RSL1D1,
RSPH3, RSPO2, RSRC1, RSRC2, RSRP1, RTL10, RTL8A, RTL8C, RTN4, RTN4R, RTP3, RUBCN, RUFY2, RUFY3, RUNX2, RUNX3, RUSC1, RUVBL1-AS1, RWDD1, RWDD2A, RWDD2B, RXFP3, RXRA, RXRB, RXYLT1,
S100PBP, SAAL1, SACK1A, SACK1D, SACM1L, SAFB, SAFB2, SALL2, SAMD10, SAMD11, SAMD15, SAMD4A, SAMD5, SAMM50, SANBR, SAP130, SAP18, SARAF, SARM1, SARS1, SART3, SASS6, SAT1, SAT1-DT, SATB2,
SAV1, SAXO1, SAXO4, SAXO5, SBDS, SBDSP1, SBF2-AS1, SBNO1, SBNO2, SCAF11, SCAI, SCAMP1, SCAMP1-AS1, SCAMP2, SCAMP3, SCAMP5, SCAND3, SCARB2, SCARF2, SCARNA13, SCARNA2, SCFD1, SCIMP, SCLT1, SCN4B,
SCN5A, SCNN1A, SCRIB, SDC1, SDC2, SDC4, SDCBP, SDE2, SDF2, SDF4, SDHA, SDHAF1, SDHAF4, SDHAP1, SDHAP2, SDHB, SDHD, SDR39U1, SEC13, SEC14L1, SEC1P, SEC23A, SEC23A-AS1, SEC24B, SEC24C,
SEC24D, SEC31A, SEC61A1, SEC61B, SEC61G, SEC61G-DT, SEC62, SECISBP2, SECISBP2L, SEH1L, SELENBP1, SELENOH, SELENOI, SELENOK, SELENOM, SELENOOLP, SELENOT, SELPLG, SEMA3C, SEMA3F, SEMA4C, SEMA4D, SEMA4G, SEMA5B, SEMA6A,
SEMA7A, SENP1, SENP2, SENP5, SENP6, SEPHS1, SEPTIN11, SEPTIN2, SEPTIN5, SEPTIN7P2, SEPTIN8, SEPTIN9, SERAC1, SERGEF, SERINC4, SERP1, SERPINB9, SERPIND1, SERPINE2, SERPINI1, SERTAD1, SESN1, SESN2, SET, SETBP1,
SETBP1-DT, SETD1A, SETD2, SETD4, SETD5, SETD6, SETD9, SETMAR, SF3A1, SF3A2, SF3B2, SF3B3, SF3B4, SF3B5, SF3B6, SFMBT2, SFPQ, SFSWAP, SFXN4, SGF29, SGK1, SGK3, SGO1, SGO2, SGSH,
SGSM1, SGSM2, SGSM3, SGTA, SH2B1, SH2B3, SH2D6, SH3BGRL3, SH3BP2, SHANK2, SHARPIN, SHC2, SHCBP1, SHF, SHH, SHISA2, SHISA5, SHISA9, SHISAL2B, SHOC2, SHROOM1, SHROOM3, SHTN1, SIAH1, SIDT1,
SIGIRR, SIKE1, SIL1, SIMC1, SIN3B, SINHCAF, SIPA1, SIPA1L1, SIRT1, SIRT6, SIVA1, SIX4, SIX5, SKA1, SKA3, SKIC3, SKIC8, SKIDA1, SKOR1, SLAMF1, SLAMF7, SLC11A2, SLC12A2, SLC12A2-DT, SLC12A7,
SLC15A3, SLC15A4, SLC16A1, SLC16A10, SLC16A6, SLC16A9, SLC17A4, SLC19A2, SLC1A5, SLC1A6, SLC20A1, SLC20A2, SLC22A16, SLC22A2, SLC24A1, SLC24A4, SLC25A10, SLC25A11, SLC25A12, SLC25A18, SLC25A23, SLC25A24, SLC25A25, SLC25A3, SLC25A32,
SLC25A33, SLC25A36, SLC25A39, SLC25A4, SLC25A40, SLC26A2, SLC26A8, SLC27A3, SLC27A5, SLC28A2-AS1, SLC29A1, SLC29A3, SLC2A1, SLC2A1-DT, SLC2A11, SLC2A4RG, SLC30A2, SLC30A5, SLC30A6, SLC30A6-DT, SLC32A1, SLC35A2, SLC35A3, SLC35A4, SLC35B1,
SLC35B2, SLC35B3, SLC35D1, SLC35E1, SLC35F2, SLC37A1, SLC37A3, SLC38A1, SLC38A10, SLC38A2, SLC38A2-AS1, SLC38A4-AS1, SLC39A10, SLC39A13, SLC39A3, SLC39A7, SLC39A8, SLC39A9, SLC3A2, SLC40A1, SLC41A1, SLC43A1, SLC44A4, SLC46A2, SLC4A10,
SLC4A11, SLC4A1AP, SLC4A7, SLC4A8, SLC52A2, SLC5A10, SLC5A2, SLC5A3, SLC5A6, SLC66A1, SLC66A3, SLC67A1, SLC67A2, SLC6A12, SLC6A2, SLC6A5, SLC6A6, SLC71A1, SLC71A3P, SLC7A11, SLC7A5P1, SLC7A6, SLC7A6OS, SLC8A2, SLC8B1,
SLC9A1, SLC9A2, SLC9A3-OT1, SLCO3A1, SLCO4A1, SLFN11, SLFN12, SLIRP, SLIT2, SLK, SLTM, SLX4IP, SMAD1, SMAD5, SMAD7, SMARCA2, SMARCA4, SMARCAD1, SMARCAD1-DT, SMARCC2, SMARCD3, SMC2, SMC3, SMC5, SMCHD1,
SMG1P1, SMG1P3, SMG5, SMG6, SMG9, SMIM12, SMIM13, SMIM14, SMIM14-DT, SMIM15, SMIM19, SMIM26, SMIM29-AS1, SMNDC1, SMO, SMPD4P1, SMPDL3B, SMYD3, SNAI1, SNAI3-AS1, SNAP25-AS1, SNAP29, SNAPC3, SNAPC5, SNCB,
SND1, SNED1, SNF8, SNHG1, SNHG10, SNHG11, SNHG12, SNHG15, SNHG16, SNHG17, SNHG19, SNHG25, SNHG3, SNHG33, SNHG4, SNHG5, SNHG7, SNHG8, SNORA13, SNORA16A, SNORA21, SNORA24, SNORA26, SNORA50C, SNORA57,
SNORA73A, SNORA74D, SNORA78, SNORC, SNORD101, SNORD104, SNORD110, SNORD116-22, SNORD118, SNORD12C, SNORD13, SNORD15A, SNORD1A, SNORD1B, SNORD1C, SNORD25, SNORD26, SNORD27, SNORD42B, SNORD43, SNORD45C, SNORD46, SNORD54, SNORD55, SNORD58A,
SNORD58B, SNORD59A, SNORD60, SNORD84, SNORD99, SNRNP200, SNRNP35, SNRNP40, SNRNP48, SNRNP70, SNRPA1, SNRPA1-DT, SNRPB, SNRPD1, SNRPD2, SNRPF, SNRPF-DT, SNU13, SNX10, SNX11, SNX14, SNX17, SNX19, SNX25, SNX30,
SNX30-DT, SNX33, SNX5, SNX8, SOBP, SOCS1, SOCS3, SOCS3-DT, SOCS4, SOD1, SOD2, SON, SORBS3, SORCS2, SORT1, SOS1, SOX21, SOX21-AS1, SP1, SP2, SP3, SPACA6, SPACA9, SPAG5, SPAG9,
SPAST, SPATA17, SPATA18, SPATA20, SPATA33, SPATA6L, SPATC1L, SPATS1, SPDYC, SPEN-AS1, SPG21, SPHK1, SPIN1, SPNS2, SPOCD1, SPOCK2, SPOP, SPOPL, SPOUT1, SPPL2A, SPRING1, SPRTN, SPRY2, SPRY4, SPRYD4,
SPTAN1, SPTBN1, SPTBN4, SPTLC1, SPTY2D1, SPX, SQLE, SQOR, SRA1, SRC, SRCAP, SRCAP-AS1, SRCIN1, SRD5A1, SRD5A3, SREBF2, SRGAP1, SRGAP3, SRGN, SRP19, SRP54, SRPK2, SRPRB, SRRM1, SRRM2,
SRRM2-AS1, SRRM3, SRRM5, SRRT, SRSF1, SRSF10, SRSF11, SRSF2, SRSF3, SRSF5, SRSF6, SRSF7, SS18, SS18L2, SSB, SSBP1, SSBP3, SSBP3P5, SSC4D, SSR1, SSR3, ST13, ST20, ST20-MTHFS, ST3GAL1,
ST3GAL3, ST6GAL1, ST6GALNAC6, ST7-AS2, ST7-OT4, ST7L, ST8SIA5, ST8SIA5-DT, STAG3L4, STAG3L5P, STAM, STAM-DT, STAM2, STARD13-AS, STARD7, STAT1, STAT2, STAT5B, STAT6, STC2, STEEP1, STIM1, STIP1, STK16, STK25,
STK26, STK38, STK38L, STK4, STK4-DT, STK40, STMN1, STMP1, STN1, STOX1, STPG1, STRADA, STRN, STRN4, STT3B, STUB1, STX11, STX16, STX16-NPEPL1, STX5-DT, STX6, STXBP2, STXBP3, STYXL1, SUB1,
SUCLG1, SUCO, SUDS3, SUGT1P3, SULT2B1, SUMF2, SUOX, SUPT20H, SUPT3H, SUPT4H1, SUPT5H, SUPT6H, SUPT7L, SUPV3L1, SURF1, SURF2, SUSD1, SUSD4, SUSD5, SV2B, SV2C, SVOPL, SWAP70, SWI5, SWT1,
SYCE2, SYCP2, SYDE2, SYF2, SYK, SYNE1, SYNE2, SYNJ2, SYNRG, SYS1, SYS1-DBNDD2, SYT10, SYT17, SYTL1, SYTL2, SYVN1, SZRD1, SZT2, TAB1, TACO1, TAF10, TAF11, TAF12, TAF13, TAF15,
TAF1D, TAF2, TAF4, TAF4B, TAF6, TAF8, TAF9, TAFA2, TAGLN2, TAMM41, TANC1, TANGO2, TANK, TAOK1, TAOK3, TAP1, TARBP1, TARDBP, TARS1, TARS3, TAS1R1, TAS2R41, TAS2R62P, TASOR2, TASP1,
TATDN1, TATDN3, TAX1BP1-AS1, TAX1BP3, TBC1D1, TBC1D13, TBC1D16, TBC1D19, TBC1D22B, TBC1D23, TBC1D24, TBC1D31, TBC1D5, TBC1D9, TBCA, TBCCD1, TBCK, TBILA, TBK1, TBKBP1, TBL1XR1, TBL2, TBL3, TBR1, TBX18,
TBX4, TBXAS1, TCAF1, TCAIM, TCAM1P, TCEA2, TCF25, TCF3, TCF4, TCF7L1, TCFL5, TCL1A, TCP1, TCP11L2, TDH, TDH-AS1, TDRKH, TDRKH-AS1, TEAD4, TECR, TEKTIP1, TELO2, TEN1, TEN1-CDK3, TENT2,
TENT4A, TENT4B, TENT5A, TENT5C-DT, TEPSIN, TERT, TESK2, TEX14, TEX30, TFAP2A, TFB1M, TFB2M, TFCP2L1, TFDP1, TFG, TFPT, TFRC, TGFB2, TGIF1, TGIF2, TGM5, TGM6, TGOLN2, THADA, THAP3,
THAP4, THAP5, THAP7, THAP7-AS1, THAP8, THAP9, THAP9-AS1, THEM6, THG1L, THOC1, THOC3, THOC6, THOP1, THRB, THUMPD1, THUMPD2, THUMPD3, THUMPD3-AS1, TIA1, TIAL1, TICAM1, TIFA, TIGD1, TIGD3, TIGD4,
TIGD5, TIMM10B, TIMM21, TIMM22, TIMM44, TIMM8B, TIMMDC1, TIMP4, TIPARP, TIPIN, TJP2, TK2, TKT, TLCD1, TLE2, TLE3, TLE4, TLK1, TLN2, TLR1, TM2D1, TM4SF19, TM4SF19-AS1, TM6SF1, TM7SF2,
TM9SF1, TMA16, TMBIM6, TMC6, TMCO1, TMED1, TMED10, TMED2, TMED4, TMED5, TMED9, TMEM101, TMEM106B, TMEM116, TMEM120A, TMEM123, TMEM126A, TMEM128, TMEM130, TMEM131, TMEM131L, TMEM132B, TMEM135, TMEM138, TMEM139,
TMEM14B, TMEM14B-DT, TMEM14C, TMEM160, TMEM161B, TMEM161B-DT, TMEM167A, TMEM167B, TMEM168, TMEM17, TMEM170A, TMEM171, TMEM178B, TMEM179B, TMEM18, TMEM18-DT, TMEM183A, TMEM184C, TMEM191A, TMEM198B, TMEM201, TMEM204, TMEM209, TMEM213, TMEM214,
TMEM217, TMEM218, TMEM220-AS1, TMEM223, TMEM230, TMEM231, TMEM233, TMEM242, TMEM256, TMEM258, TMEM259, TMEM260, TMEM263, TMEM263-DT, TMEM266, TMEM267, TMEM272, TMEM33, TMEM35B, TMEM39A, TMEM41A, TMEM51, TMEM51-AS1, TMEM52, TMEM63A,
TMEM64, TMEM65, TMEM69, TMEM70, TMEM74B, TMEM79, TMEM87B, TMEM8B, TMOD2, TMPO, TMPOP2, TMSB10, TMSB4X, TMSB4XP4, TMX1, TMX2, TMX2-CTNND1, TNC, TNF, TNFAIP1, TNFAIP3, TNFAIP8, TNFRSF10A, TNFRSF10A-DT, TNFRSF10B,
TNFRSF10B-AS1, TNFRSF11B, TNFRSF13C, TNFRSF17, TNFRSF25, TNFSF10, TNFSF8, TNFSF9, TNIK, TNN, TNPO1, TNPO3, TNRC18, TNRC6B, TNRC6C, TNS3, TOB1, TOB1-AS1, TOB2, TOE1, TOMM5, TOMM6, TOMM7, TOP3B, TOR1A,
TOR1AIP1, TOR1AIP2, TOR1B, TOR3A, TOX-DT, TOX2, TOX4, TP53, TP53I11, TP53RK, TP53TG5, TP73, TPCN1, TPD52, TPD52L1, TPD52L2, TPGS2, TPH2, TPI1P2, TPK1, TPM1, TPM3, TPM3P9, TPM4, TPMT,
TPPP, TPR, TPRA1, TPRN, TPRXL, TPST1, TPTEP1, TRA2A, TRA2B, TRABD, TRAC, TRADD, TRAF2, TRAF3IP2-AS1, TRAF4, TRAF7, TRAJ10, TRAJ11, TRAJ32, TRAJ7, TRAP1, TRAPPC10, TRAPPC2B, TRAPPC4, TRAPPC8,
TRAPPC9, TRBV3-1, TRBV6-5, TRDD3, TRDJ1, TRDV2, TRERF1, TRGV7, TRIAP1, TRIB2, TRIM11, TRIM17, TRIM2, TRIM24, TRIM25, TRIM27, TRIM28, TRIM34, TRIM39, TRIM4, TRIM41, TRIM46, TRIM47, TRIM54, TRIM65,
TRIM69, TRIM7, TRIP11, TRIP4, TRIR, TRIT1, TRMO, TRMT10C, TRMT11, TRMT112, TRMT13, TRMT44, TRMT61B, TRMU, TRNP1, TRPA1, TRPC1, TRPC4AP, TRPM2, TRPM7, TRPV1, TRPV3, TRUB2, TSACC, TSC22D1,
TSC22D3, TSEN15, TSFM, TSG101, TSGA10, TSHZ1, TSHZ2, TSLIG1, TSLIG3B, TSN, TSPAN2, TSPAN33, TSPAN5, TSPOAP1, TSPOAP1-AS1, TSPYL2, TSR1, TSSK3, TSSK6, TSTD2, TSTD3, TTC13, TTC19, TTC23, TTC39C,
TTC4, TTC8, TTC9, TTC9C, TTF2, TTI2, TTLL1, TTLL12, TTPAL, TTYH1, TUBA1A, TUBA1B, TUBA1C, TUBA4A, TUBA8, TUBB2A, TUBB3, TUBB4B, TUBD1, TUBG2, TUBGCP3, TUBGCP5, TUFT1, TUNAR, TUSC2,
TUSC3, TUT4, TUT7, TVP23B, TXLNG, TXN, TXN2, TXNDC17, TXNDC5, TXNDC9, TXNIP, TXNL4A, TXNRD1, TXNRD2, TYK2, TYMP, TYMS, TYSND1, TYW1, TYW1B, TZMP1, U2SURP, U2SURP-AS1, U62631.1, UAP1,
UBA2, UBA7, UBAC2, UBAC2-AS1, UBALD1, UBAP2, UBAP2L, UBB, UBC, UBE2B, UBE2D1, UBE2D3, UBE2F, UBE2F-SCLY, UBE2G1, UBE2H, UBE2L3, UBE2Q2P1, UBE2QL1, UBE2S, UBE2T, UBE2V2, UBE3C, UBE3D, UBE4A,
UBFD1, UBL7, UBL7-DT, UBN1, UBN2, UBP1, UBR2, UBR3, UBR4, UBTD1, UBTF, UBXN1, UBXN2B, UBXN4, UCA1, UCKL1, UCP2, UEVLD, UFC1, UFD1-AS1, UFL1, UFM1, UGCG, UGDH, UGDH-AS1,
UGGT1, UGGT2, UGP2, UGT3A1, UGT8, UHRF2, UMPS, UNC45A, UNC5A, UNC5C, UNKL, UPF2, UPF3A, UPP2, UQCC2, UQCC3, UQCRC2, UQCRH, UQCRQ, URB1, URB2, UROD, UROS, USB1, USE1,
USF1, USF2, USP1, USP11, USP13, USP14, USP15, USP2-AS1, USP20, USP21, USP22, USP24, USP25, USP28, USP35, USP38, USP39, USP40, USP42, USP43, USP47, USP48, USP8, UST, UTP11,
UTP20, UTP23, UTP3, UTP4, UTP6, UTRN, UVSSA, VAMP1, VAMP7, VAMP8, VANGL1, VAPA, VARS1, VARS2, VASN, VASP, Vault-3, VAX2, VCPKMT, VDAC2, VDR, VEPH1, VGLL4, VILL, VIM,
VIPAS39, VKORC1, VLDLR-AS1, VMP1, VPS13B, VPS13B-DT, VPS16, VPS26A, VPS33A, VPS35L, VPS36, VPS37A, VPS37B, VPS45, VPS4B, VPS50, VPS52, VRK1, VRK2, VRTN, VSIG10, VSIG10L, VSIR, VSNL1, VTI1B,
VTRNA1-1, VTRNA1-2, VTRNA1-3, VTRNA2-1, VWA5A, VWA7, VWDE, WARS1, WASH3P, WASH6P, WASHC2A, WASHC4, WASHC5, WASL, WASL-DT, WBP1, WBP11, WBP2, WBP4, WDHD1, WDR12, WDR19, WDR20, WDR24, WDR26,
WDR3, WDR33, WDR36, WDR4, WDR41, WDR43, WDR45, WDR45B, WDR46, WDR47, WDR48, WDR5, WDR54, WDR55, WDR59, WDR5B, WDR5B-DT, WDR6, WDR62, WDR70, WDR74, WDR75, WDR81, WDR82, WDR91,
WDSUB1, WEE2-AS1, WHAMM, WIPF2, WIPF3, WNK1, WNT1, WNT10A, WNT10B, WNT11, WNT2, WNT3A, WNT4, WNT5B, WNT9A, WRAP53, WRNIP1, WSB1, WSCD2, WTAP, WTIP, XAF1, XKR6, XKR9, XKRX,
XPC, XPNPEP3, XPO1, XPO5, XPO6, XPOT, XRCC4, XRCC6, XRN1, XRN2, XXYLT1, XYLB, YAE1, YAE1-DT, YAF2, YARS1, YARS2, YBEY, YBX1, YBX3, YES1, YIF1B, YIPF3, YIPF6, YJU2,
YJU2B, YKT6, YLPM1, YME1L1, YPEL1, YPEL4, YPEL5, YTHDF3, YWHAB, YWHAE, YWHAZ, Y_RNA, Z93241.1, Z93930.2, Z97653.1, Z99572.1, ZAR1L, ZBED5, ZBED5-AS1, ZBED6, ZBED8L, ZBTB10, ZBTB12, ZBTB18, ZBTB20,
ZBTB25, ZBTB35, ZBTB37, ZBTB38, ZBTB4, ZBTB41, ZBTB42, ZBTB43, ZBTB45, ZBTB46, ZC2HC1C, ZC3H10, ZC3H11A, ZC3H12A, ZC3H12D, ZC3H14, ZC3H15, ZC3H6, ZC3H7A, ZC3HAV1, ZC3HAV1L, ZC3HC1, ZCCHC10, ZCCHC17, ZCCHC2,
ZCCHC4, ZCCHC7, ZCCHC9, ZCRB1, ZCWPW1, ZCWPW2, ZDHHC12, ZDHHC13, ZDHHC14, ZDHHC17, ZDHHC20, ZDHHC3, ZDHHC4, ZDHHC5, ZDHHC8, ZEB1, ZEB1-AS1, ZFAND1, ZFAND2B, ZFAND5, ZFAND6, ZFAS1, ZFP1, ZFP36, ZFP36L2,
ZFP41, ZFP69B, ZFP91, ZFPL1, ZFPM2, ZFTRAF1, ZFYVE1, ZFYVE16, ZFYVE19, ZHX1, ZHX1-C8orf76, ZIC2, ZKSCAN2, ZKSCAN2-DT, ZKSCAN4, ZKSCAN5, ZKSCAN8, ZMIZ1, ZMIZ1-AS1, ZMIZ2, ZMPSTE24, ZMYM6, ZMYND12, ZMYND19, ZMYND8,
ZNF10, ZNF12, ZNF121, ZNF124, ZNF14, ZNF140, ZNF141, ZNF143, ZNF143-AS1, ZNF146, ZNF148, ZNF165, ZNF174, ZNF189, ZNF200, ZNF202, ZNF207, ZNF212, ZNF213, ZNF213-AS1, ZNF225, ZNF225-AS1, ZNF226, ZNF23, ZNF248,
ZNF25, ZNF25-DT, ZNF250, ZNF252P, ZNF253, ZNF260, ZNF266, ZNF267, ZNF273, ZNF274, ZNF276, ZNF277, ZNF28, ZNF280C, ZNF282, ZNF292, ZNF3, ZNF302, ZNF319, ZNF32, ZNF320, ZNF322, ZNF324B, ZNF326, ZNF331,
ZNF335, ZNF337, ZNF337-AS1, ZNF33B, ZNF341, ZNF350-AS1, ZNF354B, ZNF384, ZNF391, ZNF394, ZNF396, ZNF397, ZNF398, ZNF407, ZNF414, ZNF419, ZNF425, ZNF426, ZNF426-DT, ZNF431, ZNF432, ZNF436-AS1, ZNF438, ZNF44, ZNF440,
ZNF444, ZNF446, ZNF460, ZNF467, ZNF484, ZNF487, ZNF488, ZNF490, ZNF503-AS2, ZNF506, ZNF514, ZNF516-AS1, ZNF518A, ZNF519, ZNF521, ZNF525, ZNF526, ZNF529, ZNF529-AS1, ZNF542P, ZNF543, ZNF546, ZNF547, ZNF552, ZNF561,
ZNF561-AS1, ZNF562, ZNF564, ZNF565, ZNF566, ZNF566-AS1, ZNF56P, ZNF57, ZNF574, ZNF576, ZNF584, ZNF585A, ZNF586, ZNF589, ZNF593OS, ZNF595, ZNF598, ZNF608, ZNF609, ZNF614, ZNF623, ZNF638, ZNF644, ZNF652, ZNF652-AS1,
ZNF654, ZNF66, ZNF664, ZNF669, ZNF672, ZNF678, ZNF680, ZNF684, ZNF687, ZNF687-AS1, ZNF689, ZNF691, ZNF691-DT, ZNF692, ZNF692-DT, ZNF697, ZNF700, ZNF703, ZNF706, ZNF708, ZNF714, ZNF721, ZNF736, ZNF74, ZNF747,
ZNF76, ZNF761, ZNF764, ZNF767P, ZNF768, ZNF770, ZNF773, ZNF775, ZNF776, ZNF780A, ZNF780B, ZNF784, ZNF786, ZNF789, ZNF790-AS1, ZNF791, ZNF8, ZNF8-DT, ZNF8-ERVK3-1, ZNF800, ZNF813, ZNF821, ZNF830, ZNF833P, ZNF839,
ZNF850-DT, ZNF853, ZNF875, ZNF888, ZNF890P, ZNF891, ZNF91, ZNF92, ZNFX1, ZNRD2, ZNRF1, ZPBP2, ZPLD2P, ZPR1, ZRANB2, ZRANB2-DT, ZSCAN25, ZSCAN26, ZSCAN31, ZSCAN32, ZSCAN9, ZSWIM1, ZSWIM3, ZSWIM6, ZSWIM7,
ZSWIM8, ZSWIM9, ZZEF1, ZZZ3
